Organism: Macaca mulatta
Source: Gene Ontology annotations
Aspect: molecular function
Evidence codes: IBA biological aspect of ancestor; IEA electronic annotation; ISS sequence or structural similarity

Genes annotated directly (5):
- CCND1 (cyclin D1): enables, IEA; ISS
- CD40LG (CD40 ligand): enables, IEA; ISS
- MTCP1 (mature T cell proliferation 1): enables, IEA; IBA
- RHEB (Ras homolog, mTORC1 binding): enables, IEA; IBA
- STRADA (STE20 related adaptor alpha): enables, IEA; IBA

Genes annotated directly: enables, IEA (34):
- ABL1 (ABL proto-oncogene 1, non-receptor tyrosine kinase)
- ADIPOQ (adiponectin, C1Q and collagen domain containing)
- ALS2 (alsin Rho guanine nucleotide exchange factor ALS2)
- AXIN1 (axin 1)
- CALM1 (calmodulin 1)
- CALM2 (calmodulin 2)
- CALM3 (calmodulin 3)
- CCDC88A (coiled-coil domain containing 88A)
- CCND3 (cyclin D3)
- CDK5R1 (cyclin dependent kinase 5 regulatory subunit 1)
- CNOT12 (CCR4-NOT transcription complex subunit 12)
- DAB2IP (DAB2 interacting protein)
- DAZAP2 (DAZ associated protein 2)
- DDX3X (DEAD-box helicase 3 X-linked)
- FERMT2 (FERM domain containing kindlin 2)
- GCN1 (GCN1 activator of EIF2AK4)
- IQGAP1 (IQ motif containing GTPase activating protein 1)
- LTF (lactotransferrin)
- MAP2K1 (mitogen-activated protein kinase kinase 1)
- MAP2K2 (mitogen-activated protein kinase kinase 2)
- MAP3K12 (mitogen-activated protein kinase kinase kinase 12)
- MAP3K13 (mitogen-activated protein kinase kinase kinase 13)
- MAPRE3 (microtubule associated protein RP/EB family member 3)
- MLST8 (MTOR associated protein, LST8 homolog)
- MOB1A
- NBN (nibrin)
- RAD50 (RAD50 double strand break repair protein)
- RICTOR (RPTOR independent companion of MTOR complex 2)
- SAV1 (salvador family WW domain containing protein 1)
- SLC27A1 (solute carrier family 27 member 1)
- SPRY2 (sprouty RTK signaling antagonist 2)
- TAB1 (TGF-beta activated kinase 1 (MAP3K7) binding protein 1)
- TGFB1 (transforming growth factor beta 1)
- TOPBP1 (DNA topoisomerase II binding protein 1)

Genes annotated directly: enables, IBA; IEA (10):
FAM20A, TCL1A, ETAA1, CAB39, DELE1, IGF2, TPX2, PARP16, TCL1B, STRADB

Genes annotated directly: enables, IBA (7):
- CAB39L (calcium binding protein 39 like)
- DBF4 (DBF4 zinc finger)
- DBF4B (DBF4 zinc finger B)
- PARP8 (poly(ADP-ribose) polymerase family member 8)
- PKM (pyruvate kinase M1/2)
- RHEBL1 (RHEB like 1)
- SAMD15 (sterile alpha motif domain containing 15)

Further genes annotated to more specific terms (16):
- CCNB1 (cyclin B1)
- CCND2 (cyclin D2)
- CCNK (cyclin K)
- CCNT1 (cyclin T1)
- CCNT2 (cyclin T2)
- CCNYL1 (cyclin Y like 1)
- CDK5R2 (cyclin dependent kinase 5 regulatory subunit 2)
- CKS1B (CDC28 protein kinase regulatory subunit 1B)
- CKS2 (CDC28 protein kinase regulatory subunit 2)
- LOC114674380 (putative cyclin-Y-like protein 3)
- LOC114674388 (Putative cyclin-Y-like protein 3)
- LOC700258 (cyclin-Y-like protein 2)
- LOC704495
- LOC715684
- MNAT1 (MNAT1 component of CDK activating kinase)
- TIGAR (TP53 induced glycolysis regulatory phosphatase)

GO term: protein serine/threonine kinase activator activity
Binds to and increases the activity of a protein serine/threonine kinase.
Identifier: GO:0043539
Synonyms: protein ser/thr kinase activator activity
Parent terms: is a protein kinase activator activity
Child terms with annotated genes: cyclin-dependent protein serine/threonine kinase activator activity (19)
